Autosomal dominant optic atrophy and cataract
Homo sapiens, Orphanet rare diseases and associated genes

A form of autosomal dominant optic atrophy characterized by an early and bilateral optic atrophy leading to insidious visual loss of variable severity, followed by a late anterior and/or posterior cortical cataract. Additional features include sensorineural hearing loss and neurological signs such as tremor, extrapyramidal rigidity and absence of deep tendon reflexes. It is caused by mutations in the OPA3 gene (19q13.32).

Identifier: ORPHA:67036
Parent terms: is a Mitochondrial oxidative phosphorylation disorder with no known mechanism; is a Autosomal dominant optic atrophy

Associated genes (1):
- OPA3 (outer mitochondrial membrane lipid metabolism regulator OPA3): disease-causing germline mutation(s), PMID:15342707
